Organism: Danio rerio
Source: Gene Ontology annotations
Aspect: biological process
Evidence codes: IBA biological aspect of ancestor

Genes annotated directly (1):
- sh2b3 (SH2B adaptor protein 3): involved in, IBA

GO term: thrombopoietin-mediated signaling pathway
The series of molecular signals initiated by thrombopoietin binding to its receptor on the surface of a target cell, and ending with the regulation of a downstream cellular process, e.g. transcription.
Identifier: GO:0038163
Synonyms: THPO signaling pathway; THPO/MPL signaling pathway; thrombopoietin receptor signaling pathway
Parent terms: is a chemokine-mediated signaling pathway
